ARPC2
Homo sapiens, miEAA, miRTarBase mature

microRNAs (41):
hsa-miR-640 hsa-miR-3934-5p hsa-miR-5006-5p hsa-miR-92a-3p hsa-miR-125a-3p hsa-miR-4735-5p hsa-miR-6821-3p hsa-miR-3972 hsa-miR-149-5p hsa-miR-17-5p hsa-miR-516a-3p hsa-miR-6749-3p hsa-miR-590-3p hsa-miR-6832-5p hsa-miR-3194-5p hsa-miR-6744-3p hsa-miR-3663-5p hsa-miR-93-5p hsa-miR-371b-5p hsa-miR-4757-5p hsa-miR-4775 hsa-miR-1202 hsa-miR-616-5p hsa-miR-6843-3p hsa-miR-6792-3p
hsa-miR-6790-3p hsa-miR-4755-3p hsa-miR-411-5p hsa-miR-6872-3p hsa-miR-371a-5p hsa-miR-4691-5p hsa-miR-764 hsa-miR-6131 hsa-miR-372-5p hsa-miR-6878-3p hsa-miR-378a-5p hsa-miR-373-5p hsa-miR-516b-3p hsa-miR-6848-3p hsa-miR-20a-5p hsa-miR-7162-5p
